CXCR chemokine receptor binding
Gallus gallus, Gene Ontology annotations

Binding to a chemokine receptor in the CXCR family.

Identifier: GO:0045236
Synonyms: alpha chemokine receptor binding
Parent terms: is a chemokine receptor binding
Aspect: molecular function
Evidence codes: IBA biological aspect of ancestor; IEA electronic annotation

Genes annotated directly (1):
- ITCH (itchy E3 ubiquitin protein ligase): enables, IEA

Genes annotated directly: enables, IBA (4):
CXCL13, CXCL13L3, IL8L1, IL8L2
